Organism: Homo sapiens
Source: miEAA, GO Annotations indirect mature

microRNAs (75):
hsa-miR-4487 hsa-miR-5701 hsa-miR-3652 hsa-miR-3664-5p hsa-miR-4423-5p hsa-miR-642a-5p hsa-miR-2276-5p hsa-miR-3650 hsa-miR-6823-5p hsa-miR-520h hsa-miR-744-3p hsa-miR-5584-5p hsa-miR-6873-5p hsa-miR-507 hsa-miR-4469 hsa-miR-3922-3p hsa-miR-5693 hsa-miR-129-5p hsa-miR-4273 hsa-miR-3672 hsa-miR-450b-5p hsa-miR-1470 hsa-miR-1281 hsa-miR-3147 hsa-miR-6741-3p
hsa-miR-6794-3p hsa-miR-218-5p hsa-miR-1248 hsa-miR-6501-5p hsa-miR-760 hsa-miR-3176 hsa-miR-4446-5p hsa-miR-891a-3p hsa-miR-6829-3p hsa-miR-6890-3p hsa-miR-4755-5p hsa-miR-4677-5p hsa-miR-1304-3p hsa-miR-3680-3p hsa-miR-1307-3p hsa-miR-4257 hsa-miR-6739-3p hsa-miR-4639-3p hsa-miR-143-5p hsa-miR-6892-3p hsa-miR-4667-3p hsa-miR-4778-3p hsa-miR-6791-3p hsa-miR-4524a-3p hsa-miR-6499-3p
hsa-miR-484 hsa-miR-4701-5p hsa-miR-5698 hsa-miR-4430 hsa-miR-6847-5p hsa-miR-504-3p hsa-miR-4284 hsa-miR-122-5p hsa-miR-4425 hsa-miR-5193 hsa-miR-4709-3p hsa-miR-615-3p hsa-miR-4772-3p hsa-miR-367-5p hsa-miR-324-3p hsa-miR-557 hsa-miR-3135b hsa-miR-4638-5p hsa-miR-204-5p hsa-miR-7156-5p hsa-miR-5006-3p hsa-miR-451b hsa-miR-1267 hsa-miR-6864-3p hsa-miR-520g-3p

microRNA set: protein sialylation (GO:1990743)
